Transcription factor: AIRE (autoimmune regulator)
Species: Homo sapiens
Database: ChEA3 tissue library, pancreas
Content: genes co-expressed with the factor in samples of this tissue

Co-expressed genes (300):
RP11-24M17.5, DUX4L17, DUX4, RP11-69H7.2, BCRP2, BBS5, FAM90A24, DUX4L26, CLEC18A, MYO5BP3, TSSC2, KNCN, GTF2IP13, CCDC27, LRRTM4, USP17L9P, DUX4L19, ADH4, EPS15P1, FYB2, CT476828.20, C12orf60, FRMD1, RILPL2, AC008132.13,
CLEC18C, MED9, LPO, RP11-10O17.1, DUX4L16, MYO15A, ZIC4, TBC1D29P, LINC02898, PPP1R26P5, CAPS2, ACSM5P1, GOLGA8DP, RP11-358N4.3, RP11-74M13.4, GADL1, ZNF200, KCNT1, USP17L2, ANKLE1, OTOG, LMAN1L, RP11-726G1.1, C4BPB, SLC2A5,
RP5-1063M23.3, SUCLG2P4, AC009299.4, KIR3DX1, TTC34, AQP7, C1QTNF9, DUX4L18, ADAMTS7P3, DNM1P34, KLF8, RIMBP3, SHANK1, DNM1P51, AMDHD1, SLC14A2, LRTM2, PATE4, SLC22A20P, FAM90A10, SYNPO2L, FAM90A12, LILRB5, TPCN2, HTRA4,
PPP1R26P3, MTCO1P1, DYNAP, CICP13, GRAMD4P1, CNGB1, CFAP92, CDH8, CYB5R5, DLGAP2, AGBL1, ANHX, DNAAF4, DNAH11, ACTL7B, CTCFL, KRT3, KIAA2012, CECR7, RP11-822E23.6, RP11-546B8.6, ST8SIA5, GOLGA8F, ACOT11, COL20A1,
CACNB4, BX004987.1, CT476828.21, CT476828.5, NTRK3, TAF1L, ACSM2A, RP11-775L16.1, RP11-308D16.2, PLA2G2F, DRD5P2, RP11-432M8.5, RP5-1000K24.2, ITGAD, REXO1L2P, TPH2, ZAN, HERC2P4, KLRD1, SHC4, SPATA31C1, GRM6, PRDM7, KRT71, USP17L15,
RGR, AC105342.1, CH507-254M2.6, ALOX12P2, ERVW-1, DUX4L46, CES3, USP17L7, ROCK1P1, FGF13, SPATA31E2P, SLC24A4, SPPL2C, RP11-12A20.6, FEM1AP3, FER1L5, FAM90A2P, OLA1P3, MRPS5, ARL17A, CYP4A11, WTIP, ALG11, ANKRD20A19P, APOL4,
CHP2, AKR1B15, CCDC125, AL023806.1, CICP11, RP11-402K9.1, KLHL33, GOLGA8R, MS4A4E, SIRPB1, KCNB1, USP6, POU2AF1, METTL21A, OR11A1, NOBOX, USP17L23, BCRP3, FAM182B, CABP1, ABCD1P2, SLCO1A2, STK33, AC008072.1, ABCG4,
C15orf40, SPATA31A7, NEGR1, POTEB3, SPATA31D4, PATE2, MOXD2P, ADAMTS7P1, SLC22A25, CSPG4P12, TTC7B, RDH16, KYNU, SLC38A9, MCF2L2, SIGLEC11, GARRE1, RP3-359N14.1, FOXN4, PLEKHD1, KCNV1, CYB5R4, GLIPR1L2, PLA2G4D, INO80C,
MTRFR, HLA-L, GALR1, REXO1L1P, KLK3, OTOF, WDR89, GOSR1, RAX2, HELB, RP11-104C4.2, RP11-192H23.4, AZGP1P1, SFTPB, LTO1, TOGARAM2, RP11-307A17.2, GPR31, SPMIP8, ARHGAP28, CFAP69, AC005034.2, CYP4F8, ZNF562, DUX4L34,
ZNF470, SPDYE15, ZC3H11D, RYR3, TMC2, ITPRID1, CHAT, IGHV3-75, RP11-395L14.13, MYORG, ACBD7, IGFL4, HNRNPA1P54, CDH16, FRMPD2, ADGRD2, KRT42P, CTD-3088G3.8, FP325317.1, MYF5, RPL3L, SLC6A11, GTF2IP7, ZNF19, CHRNA7,
MZB1, SMG1P7, LILRB4, RP11-1023L17.2, CFAP74, ABCA6, MTO1, SCN4A, LELP1, CYP2E1, ZNF670-ZNF695, GSTM2, SLC6A10P, GOLGA2P11, TTC24, RNFT2, OR7E94P, PCDHA4, ABHD17AP7, TEX9, SLC7A15P, MGAT4C, RP11-169L17.3, HLA-DQA1, CPN2,
CSPG4P10, POTEC, RP11-822E23.5, KLK2, CICP19, FOXN1, RP11-452D2.2, SLC22A12, RP11-554D14.1, TLX2, RP11-56P9.10, SPATA31E1, SLC27A5, PRMT8, CMSS1, EFCAB12, GOLGA6L22, LECT2, ABCA13, DUX4L25, C12orf76, DNAH17, CASP10, ACADSB, NOS2P1
